GO term: plasma membrane (part 2 of 2)
Species: Caenorhabditis elegans
Database: Gene Ontology annotations
Description: The membrane surrounding a cell that separates the cell from its external environment. It consists of a phospholipid bilayer and associated proteins.
Identifier: GO:0005886
Synonyms: cell membrane; cellular membrane; cytoplasmic membrane; plasmalemma
Parent terms: is a membrane; part of cell periphery
Child terms with annotated genes: phagocytic cup (8); external side of plasma membrane (25); cytoplasmic side of plasma membrane (60); lateral plasma membrane (11); extrinsic component of plasma membrane (34); leading edge membrane (23); growth cone membrane (2); sarcolemma (9); cell body membrane (17); plasma membrane region (461); plasma membrane protein complex (144)
Aspect: cellular component
Evidence codes: EXP inferred from experiment; HDA high-throughput direct assay; IBA biological aspect of ancestor; IC inferred by curator; IDA direct assay; IEA electronic annotation; IMP mutant phenotype; ISS sequence or structural similarity; NAS non-traceable author statement; TAS traceable author statement

Genes annotated directly, continued:
- shk-1: located in, HDA (part of body wall muscle cell) PMID:21611156
- clh-3 (Chloride channel protein;Chloride channel protein clh-3): is active in, IBA | located in, EXP PMID:10567397; EXP PMID:11078724; EXP PMID:11231150; EXP PMID:12163466; 8 more
- otpl-6: is active in, IBA; ISS PMID:29371428 | located in, IEA
- ser-2: is active in, IBA | located in, IDA PMID:19896925; IEA
- daf-2 (Insulin-like receptor subunit beta;Protein kinase domain-containing protein;receptor protein-tyrosine kinase): is active in, IBA | located in, IDA (part of germ line) PMID:24120884
- bli-3: is active in, IBA | located in, IDA PMID:23028364
- exc-4: located in, IDA PMID:14684823; IDA PMID:16737711
- R10E4.9 (Very-long-chain (3R)-3-hydroxyacyl-CoA dehydratase): located in, HDA (part of body wall muscle cell) PMID:21611156
- glt-1: is active in, IBA | located in, ISS PMID:11099459
- apa-2: located in, IDA PMID:15895077
- doxa-1: located in, IDA PMID:23028364
- jph-1: is active in, IBA | located in, TAS PMID:11708805; IEA
- src-1: is active in, IBA | located in, EXP PMID:20226672; IEA
- syx-4: is active in, IBA | located in, IDA PMID:10421575; IEA
- flr-1: is active in, IBA | located in, IDA PMID:21518154
- odr-10: is active in, IBA | located in, IDA PMID:9342380
- T10C6.6: located in, HDA (part of body wall muscle cell) PMID:21611156
- pxl-1: located in, EXP PMID:21633109; IEA
- unc-93: is active in, IBA | located in, IDA PMID:14534247; NAS PMID:14534247; IEA
- ntr-1: located in, EXP PMID:23112335; EXP PMID:23112336; IEA
- dyf-7: located in, EXP PMID:19344940; IEA
- mec-6: located in, EXP PMID:12478294; IEA
- ntr-2: located in, EXP PMID:23112336; IEA
- C24A3.2: located in, HDA (part of body wall muscle cell) PMID:21611156
- clc-3: is active in, IBA | located in, HDA (part of body wall muscle cell) PMID:21611156
- nsy-4: is active in, IBA | located in, IDA PMID:16880124
- evl-20: located in, IDA PMID:12015966; IEA
- mtm-1: located in, IDA PMID:19816564; IEA
- fcho-1: is active in, IBA | located in, IDA PMID:23818590
- sid-1: is active in, IBA | located in, IDA PMID:11834782; IDA PMID:12970568; IEA
- rab-6.1: located in, EXP PMID:22992455; IEA
- unc-7: is active in, IBA | located in, IDA PMID:8707836; IEA
- acy-2 (adenylate cyclase): is active in, IBA | located in, IC PMID:9724641
- trpp-5: located in, HDA (part of body wall muscle cell) PMID:21611156
- daf-1: is active in, IBA | located in, ISS PMID:2160853
- sma-6: is active in, IBA | located in, ISS PMID:9847239
- otpl-3: is active in, IBA; ISS PMID:29371428 | located in, IEA
- mtd-1: located in, IDA PMID:12385749; IEA
- daf-37: is active in, IBA | located in, EXP PMID:22665789; IEA
- ced-8: is active in, IBA | located in, IDA PMID:10882128; IDA PMID:24225442; IEA
- pat-12: located in, EXP PMID:21130760; IEA
- npr-1: is active in, IBA | located in, IDA PMID:12821653; IC PMID:14555955
- glc-1: is active in, IBA | located in, EXP PMID:21572436; EXP PMID:25143115; IDA PMID:7935817; IEA
- frk-1: is active in, IBA | located in, IDA PMID:15958510; IEA

Genes annotated directly: is active in, IBA (868):
twk-35, str-129, acd-3, ZK622.1, vamp-8, aqp-3, str-96, rhgf-2, T22F7.1, try-1, twk-25, K05D4.9, chca-1, twk-24, zipt-2.4, str-89, clc-6, str-139, F58E6.13, F58E6.5, cho-1, piki-1, mct-4, str-230, cdc-50.B,
twk-11, str-236, C53D5.5, str-160, aat-7, Y58A7A.1, str-146, M60.4, twk-29, lgc-13, nep-13, Y53F4B.12, sprr-3, Y71H2AM.12, aat-5, lgc-23, acd-1, aqp-1, str-268, lgc-8, ncr-1, egl-6, twk-1, pitr-3, str-144,
F23G4.1, nep-23, Y45G12C.6, nep-8, R151.1, T24C12.1, str-158, plpp-1.3, del-1, sulp-3, tat-2, lgc-11, str-136, twk-23, Y9C9A.5, str-178, acr-9, rpy-1, pitr-4, dcar-1, str-113, ptr-9, trp-2, nep-26, F58G6.3,
F23F12.3, C35E7.10, igcm-2, Y19D10A.1, str-2, trhr-1, pbo-6, unc-32, glb-33, acr-8, str-109, snb-5, anoh-2, C30E1.4, aqp-12, npr-44, str-250, trpl-4, spc-1, tat-6, glr-4, F11E6.8, str-92, str-124, lgc-10,
cng-2, acd-2, str-159, magu-3, str-244, lgc-24, twk-36, F09A5.2, Y37H2C.4, snb-6, T27E4.1, vpr-1, str-97, C50B6.9, str-222, sma-1, str-112, tag-273, T19D12.6, F14B4.1, nhx-1, ZC196.2, magu-2, tag-325, rap-2,
F41H10.5, twk-10, str-101, del-6, zipt-15, ZC266.1, dex-1, T19H12.6, oct-1, nep-18, frpr-15, efr-3, lgc-30, ZK813.5, F41C6.4, Y41E3.18, lev-8, lmp-1, snf-10, str-143, pept-2, Y47G6A.5, del-8, str-115, ent-6,
T12B3.2, twk-40, nep-6, K12C11.3, gldi-2, str-154, ttc-7, str-119, pitr-6, str-82, nep-2, dgk-4, scrm-2, acr-10, irk-2, let-23, egl-15, inpp-1, cup-4, kin-26, acbp-5, snap-29, str-211, mrp-6, npr-12,
str-135, rgef-1, K11D9.3, pes-23, str-173, npr-10, str-246, frpr-10, sdpn-1, trpl-2, B0252.3, cpna-5, C44C10.3, scrm-3, str-257, zipt-1, C14A4.8, str-220, zipt-16, C03H5.9, frm-7, str-140, Y110A7A.21, str-93, twk-48,
duox-2, twk-34, ace-3, egl-23, str-94, hrg-5, str-190, gtl-2, T06C12.11, twk-33, zipt-2.1, str-226, glt-5, folt-1, pik-1, R10E8.5, K12C11.6, F22B3.8, lgc-14, nex-3, F45E10.2, F42G10.1, clc-31, F56F4.3, pitr-5,
vha-5, cor-1, C09E8.1, sid-3, npr-14, kri-1, mct-2, npr-13, amt-2, twk-21, olrn-1, hrg-6, ptr-8, npr-20, del-10, aqp-8, twk-13, pept-3, F59F5.3, gnrr-7, ncr-2, nmur-3, pmr-1, tsp-3, frm-10,
zipt-3, B0361.11, scrm-8, str-111, sulp-2, W03G11.2, str-252, nac-2, W03A5.1, C39B10.1, tsp-18, nipi-4, Y71G10AR.4, efn-3, src-2, Y7A9A.1, paqr-1, zoo-1, cng-1, C02B10.3, kin-21, aqp-6, C03H5.7, T28A11.17, str-134,
smp-1, str-84, sphr-1, K09B11.5, F58G6.7, spe-5, wht-7, amt-1, F13H6.5, dys-1, delm-2, sms-5, str-187, lrp-2, str-114, B0252.1, str-103, str-118, str-175, F59A3.8, str-130, Y52B11A.4, Y19D10B.6, dmsr-8, lgc-18,
dmsr-5, unc-58, twk-32, aqp-10, T08B1.1, cng-3, rab-5, str-176, igcm-1, nmgp-1, glr-2, hum-1, ced-11, lmbr-1, str-86, T22G5.1, str-225, spg-20, wht-8, ptr-4, rabr-1, C30A5.10, trp-1, str-87, kin-32,
glt-3, pqn-22, egl-2, catp-3, acd-4, lhfp-4, str-267, H14N18.4, lgc-27, ptr-24, amt-3, sinh-1, atn-1, lgc-19, nex-4, obr-1, itx-1, wrk-1, Y51A2D.18, dec-7, Y38F2AR.10, egas-2, Y59A8B.21, str-150, clic-1,
nep-3, mec-4, sulp-8, frpr-19, sulp-6, str-141, snf-1, C34B4.3, sms-2, F09G2.1, frpr-9, oct-2, crp-1, dmsr-3, twk-2, ZC328.3, vamp-7, egas-4, wht-1, Y66D12A.13, pept-1, nrx-1, str-168, lmp-2, twk-9,
wht-3, rsd-3, flor-1, Y48G8AL.13, sulp-5, tat-3, str-228, acr-25, plc-4, K09E9.1, str-214, str-264, npr-21, ent-5, itsn-1, unc-105, str-245, kin-24, str-185, str-258, nep-9, Y34B4A.4, clh-2, npr-41, gnrr-4,
str-99, str-125, sue-1, vha-6, acs-17, lgc-28, T25B9.4, str-199, F58D5.2, afd-1, str-166, prkl-1, str-108, str-172, uncp-18, unc-13, str-260, snt-2, nmur-1, tbc-2, F57B9.8, twk-3, tat-4, hir-1, twk-6,
snf-2, npr-7, ptr-11, Y38H6C.20, ncx-5, bug-1, C09F12.3, str-81, str-248, str-153, T21G5.1, cpna-3, ptr-15, str-88, mth-2, dmsr-2, npr-6, lst-4, C55A1.1, rol-3, smp-2, str-196, twk-4, str-229, C06H5.6,
cla-1, B0285.6, F35H10.10, hrg-1, epac-1, K12C11.7, folt-3, tax-2, F23F12.13, str-79, kcnl-2, R09D1.13, sro-1, F01D5.7, age-1, pod-1, twk-12, plpp-1.1, nca-2, str-249, lrp-1, lgc-17, C08A9.3, R05H5.4, F53B1.2,
K09G1.1, frpr-7, M02B1.3, drr-1, R13H4.7, str-240, T25B9.5, abcx-1, pitr-1, Y19D10A.2, mct-3, frpr-8, magu-1, ZC416.2, ZK1053.6, npr-5, snb-2, str-207, nep-17, dmsr-6, vha-7, nep-25, W08G11.5, str-85, str-171,
nep-24, str-169, wht-2, K01A6.6, Y57G11C.23, Y45G12C.10, mfsd-10, nac-3, str-131, folt-2, str-123, pac-1, snt-5, lgc-31, wht-6, F09D12.2, chw-1, snt-6, arf-6, gtl-1, kin-5, tsp-2, T03D8.6, C17B7.8, twk-28,
mth-1, lgc-5, C36E8.4, nep-4, str-180, rga-8, del-4, acr-18, twk-44, snt-1, cnnm-1, tbc-19, pbo-5, scrm-5, lgc-32, slcf-1, rgl-1, twk-5, twk-26, mct-6, str-164, pld-1, str-177, lgc-25, scrm-7,
pxf-1, str-205, Y6E2A.1, amph-1, str-247, str-148, rpm-1, dgk-5, sprr-1, sec-3, sli-1, F20D6.8, npr-4, ent-3, ptr-13, clc-9, twk-45, best-14, eps-8, del-7, D2005.6, acr-24, F31E8.4, Y116A8C.24, lev-10,
R09E10.5, str-254, str-221, glr-6, twk-47, str-149, F42G2.5, ccd-5, aqp-2, lgc-36, str-253, clc-5, nac-1, twk-7, lgc-21, str-263, str-255, str-170, arf-5, mfsd-12, aqp-5, smf-2, str-200, D2096.11, B0454.6,
str-227, snf-11, snt-4, spc-2, str-198, nep-16, lgc-9, trpl-3, spe-15, efn-2, lgc-22, str-261, lin-2, aat-8, str-238, str-90, Y116A8C.38, twk-31, itr-1, zipt-2.3, nhx-2, gcy-1, acs-4, kcnl-4, sulp-4,
kin-14, B0310.1, bus-6, acr-19, F13B12.3, C18H7.4, str-138, W04C9.5, C55C3.4, F47B3.3, C46C2.2, T28A11.20, acr-14, dmsr-4, kcnl-3, ZK892.3, clh-4, twk-42, ncx-4, C34F6.10, lgc-33, F01D5.8, lgc-15, sms-3, twk-22,
snf-7, str-174, scrm-6, str-204, str-1, wht-5, str-116, smf-3, str-78, str-208, twk-16, sos-1, str-145, zig-3, glt-7, nhx-3, tsp-1, str-262, lgc-6, W01B6.5, lgc-38, suex-2, hum-8, K05F1.6, acr-11,
mct-5, smf-1, twk-37, abch-1, zipt-2.2, str-181, ddn-3, snf-9, twk-30, deg-1, ZK669.5, dmsr-7, lgc-20, str-163, degt-1, ark-1, str-83, aat-6, ppk-2, str-156, pifk-1A, npr-34, lgc-29, srv-34, str-209,
dgk-3, str-165, ptr-18, str-243, del-9, F27C1.2, snf-12, str-162, ZC178.2, npr-43, C42D8.1, aqp-9, kcnl-1, str-121, rap-1, nep-22, rbg-2, C50D2.2, lgc-12, npr-37, Y52D5A.2, tpra-1, cnnm-3, nhx-6, pitr-2,
twk-18, R11G1.1, ZK185.2, F17C11.12, hsp-90, snt-3, acr-6, irk-1, M116.5, ttm-1, arf-1, ptr-25, plpp-1.2, F28H1.4, grp-1, K07H8.2, str-151, C46C11.3, nep-1, npr-2, zig-11, cyy-1, snt-7, lgc-16, wht-4,
F59A1.15, Y69E1A.3, nep-12, T26C12.3, F19C6.4, kin-36, pbo-4, twk-43, lgc-26, F29A7.4, str-120, lgc-1, Y66D12A.21, aqp-7, acr-21, str-193, str-256, mab-20, tln-1, svop-1, jac-1, str-155, arc-1, twk-39, nmur-2,
C25A8.5, F32H5.4, ent-7, catp-2, igcm-3, acd-5, str-231, F54D1.6, ajm-1, nep-20, str-182, osm-10, F09B12.5, twk-8, twk-46, T09B9.3, K10C9.4, syx-2, Y39A1A.22, str-206, sms-1, R05G6.10, nep-5, str-106, F54H5.3,
cdf-2, ZC581.7, acr-17, F21D5.3, del-3, clh-1, str-161, lgl-1, ent-4, D1081.12, F23C8.7, xtr-1, nep-10, Y71G12A.4, del-5, str-233, str-102, obr-2, gtr-1, sol-2, sulp-1, str-232, C34F11.5, sup-18, best-6,
sulp-7, lgc-7, aat-2, T12B3.3, glt-6, T02D1.4, crb-1, F10A3.12, ZC155.4, dyn-1, cpna-4, stau-1, scrm-4, aqp-11, str-77, str-188, DH11.5, che-6, F59C12.3, twk-49, irk-3, exc-12, egas-3, T22E5.6, tom-1,
mct-1, aat-9, F10G7.5, nex-2, K12H6.6, F52D10.4, F35H12.1, egas-1, hum-5, vha-12, plpr-1, mig-1, snb-7, aat-4, C06B3.1, npr-36, kin-9, delm-1

Genes annotated directly: is active in, IBA | located in, IEA (297):
aat-3, abts-2, abts-3, acc-3, acc-4, ace-1, acr-15, acr-16, acr-20, acr-5, acr-7, acs-20, acs-22, add-1, add-2, adm-4, ador-1, AH9.4, aho-3, amt-4, anoh-1, avr-14, avr-15, best-10, best-11,
best-12, best-13, best-15, best-16, best-17, best-18, best-19, best-2, best-20, best-21, best-22, best-23, best-24, best-25, best-26, best-3, best-4, best-5, best-7, best-8, best-9, C09B9.85, C18F10.7, C54D10.4, C56A3.8,
catp-1, catp-4, cav-2, cdh-1, cdh-10, cdh-12, cdh-5, cdh-7, cdh-8, cfz-2, che-7, chpf-1, chpf-2, ckr-1, ckr-2, cnnm-2, cnnm-4, D1069.3, D1081.4, daf-11, daf-38, dagl-2, ddr-1, deg-3, dhrr-1,
dop-1, dop-2, dop-3, dop-4, dop-5, dop-6, dpf-1, dpf-2, drn-1, efn-4, erm-1, exp-1, F16C3.1, F23F1.6, F26E4.5, F36D4.4, F55D10.4, F57C9.6, fmi-1, fshr-1, gab-1, gar-1, gar-2, gcy-11, gcy-12,
gcy-13, gcy-14, gcy-15, gcy-17, gcy-18, gcy-19, gcy-20, gcy-21, gcy-22, gcy-23, gcy-25, gcy-27, gcy-28, gcy-29, gcy-3, gcy-4, gcy-5, gcy-6, gcy-7, gcy-8, gcy-9, gem-4, glc-4, glr-5, glr-7,
gnrr-1, gnrr-2, gnrr-3, gnrr-5, gnrr-6, H09F14.1, inx-13, inx-15, inx-18, inx-20, inx-21, inx-22, inx-3, inx-9, itm-2, K01A12.3, K10B4.3, kin-15, kin-16, kin-30, lat-2, let-60, lgc-35, lgc-37, lgc-39,
lgc-4, lgc-40, lgc-41, lgc-42, lgc-43, lgc-44, lgc-45, lgc-46, lgc-47, lgc-48, lgc-49, lgc-50, lgc-51, lgc-52, lgc-53, lgc-54, lgc-55, lgc-56, lgc-58, lin-7, M02D8.3, M176.9, mca-2, mec-2, mgl-1,
mgl-2, mgl-3, mrp-2, ncam-1, ncx-2, nep-11, nep-21, nfm-1, nhx-5, nhx-9, nlr-1, nmr-2, npr-11, npr-16, npr-17, npr-18, npr-22, npr-23, npr-24, npr-26, npr-27, npr-28, npr-3, npr-42, npr-8,
npr-9, ocr-1, ocr-3, ocr-4, octr-1, odr-1, old-1, old-2, pbo-1, pcdr-1, plx-1, plx-2, ptc-3, ptr-1, ptr-10, ptr-12, ptr-14, ptr-16, ptr-17, ptr-19, ptr-2, ptr-20, ptr-21, ptr-22, ptr-23,
ptr-3, ptr-5, ptr-6, R09D1.12, R11E3.1, rab-3, rap-3, ras-1, ras-2, rft-1, rft-2, rheb-1, rhr-1, rhr-2, rig-6, rme-1, seb-3, ser-5, ser-6, ser-7, slc-28.1, slc-28.2, slc-5A12, slo-2, snf-6,
sprr-2, ssr-2, sto-1, sto-2, sto-3, sto-4, sto-5, sto-6, str-217, T06C10.3, tag-89, tax-4, tkr-1, tkr-2, tkr-3, tmc-2, trk-1, tsp-11, tsp-13, tsp-14, tsp-19, tsp-20, tsp-4, tsp-5, tsp-6,
tsp-7, tsp-8, tsp-9, ttyh-1, twk-14, tyra-2, tyra-3, unc-1, unc-24, unc-70, unc-77, unc-9, ver-1, ver-3, ver-4, W04G5.10, Y50D4B.6, Y64G10A.7, ZC8.6, zig-1, zipt-11, ZK721.4

Genes annotated directly: is active in, IBA | located in, ISS; IEA (20):
- acr-2 (Acetylcholine receptor subunit beta-type acr-2)
- acr-3 (Acetylcholine receptor subunit beta-type acr-3)
- best-1 (Bestrophin homolog 1)
- eat-5 (Innexin eat-5)
- glr-3 (Glutamate receptor ionotropic, kainate glr-3)
- glt-4 (Amino acid transporter;Putative sodium-dependent excitatory amino acid transporter glt-4)
- inx-10 (Innexin;Innexin-10)
- inx-11 (Innexin;Innexin-11)
- inx-12 (Innexin-12)
- inx-14 (Innexin-14)
- inx-16 (Innexin-16)
- inx-17 (Innexin-17)
- inx-2 (Innexin-2)
- inx-5 (Innexin-5)
- inx-6 (Innexin-6)
- inx-7 (Innexin;Innexin-7)
- inx-8 (Innexin-8)
- lgc-57 (Glycine receptor subunit beta-type 4)
- mca-1 (Plasma membrane calcium-transporting ATPase mca-1)
- unc-103 (Cyclic nucleotide-binding domain-containing protein;Potassium voltage-gated channel unc-103)

Genes annotated directly: located in, ISS; IEA (8):
aex-3 C47G2.4 gbb-1 gbb-2 laf-1 pgp-4 plr-1 rab-39

Genes annotated directly: located in, IEA (177):
acl-6, agr-1, ags-3, AH9.1, akt-1, amn-1, aps-2, atgl-1, B0244.10, B0244.15, B0244.16, B0244.17, B0244.4, B0244.5, B0244.6, B0244.7, B0303.11, B0563.6, C24A8.6, C46F11.6, catp-5, cdh-4, cdh-9, cest-33, chdp-1,
chs-2, cnnm-5, cut-1, cut-3, cut-4, cut-5, cut-6, cuti-1, cutl-1, cutl-10, cutl-11, cutl-12, cutl-13, cutl-14, cutl-15, cutl-16, cutl-2, cutl-22, cutl-23, cutl-3, cutl-4, cutl-5, cutl-6, cutl-7, cutl-8,
cutl-9, dpf-6, dpy-1, dpy-23, dsh-1, dsh-2, eat-4, esyt-2, eva-1, exp-2, F09F7.5, F13H10.5, F13H10.6, F18A11.3, F19C7.8, F21G4.1, F27E5.5, F27E5.8, F32B4.5, F47E1.2, F47E1.4, F49E11.2, F53B1.8, frm-3, frpr-1,
gfrl-1, glb-26, gldi-7, glit-1, glr-8, gopc-1, gpc-1, gpn-1, gpr-158, gras-1, gsa-1, hse-5, igdb-1, igdb-2, K02G10.5, K10C3.4, kcc-2, kcc-3, kpc-1, kqt-1, kqt-3, kvs-1, kvs-2, kvs-3, kvs-4,
kvs-5, let-4, lgg-1, lgg-2, lon-2, lron-11, mrp-4, mrp-7, mup-4, ncx-3, nkb-1, nkb-3, nnt-1, npr-15, npr-25, npr-29, npr-30, npr-31, npr-32, oac-2, oac-30, osta-1, osta-2, osta-3, pgp-12,
pgp-13, pgp-3, phkb-1, pitp-1, ptp-3, ptp-5.1, ptp-5.2, ptp-5.3, R07D5.2, rab-33, rig-5, rocf-1, rpi-2, scd-2, sgcb-1, sgn-1, slmp-1, slo-1, smvt-1, sqr-1, srb-12, srb-13, srb-3, srb-5, srb-6,
sre-2, srx-43, srx-45, sssh-1, str-33, swt-2, swt-3, swt-4, swt-5, swt-6, syd-2, sym-1, T19B10.5, tag-280, tag-281, tbc-10, tsp-10, tsp-16, unc-104, wrt-6, Y32F6B.1, Y54F10BM.3, Y57G11C.22, Y70G10A.3, ZK418.5,
ZK418.6, ZK418.7

Genes annotated directly: located in, ISS (5):
- pgp-6 (P-GlycoProtein related)
- pgp-5 (P-GlycoProtein related)
- pgp-9 (P-GlycoProtein related)
- phb-2 (Mitochondrial prohibitin complex protein 2)
- srh-234 (Serpentine Receptor, class H)

Complexes and other annotated entities (1):
- BLI-3/DOXA-1/TSP-15 dual oxidase complex: located in, IDA PMID:23028364

Further genes annotated to more specific terms (245):
adah-1, aex-6, alx-1, ani-1, aph-1, apr-1, arl-13, asp-1, ave-1, bar-1, bbs-4, bbs-5, C09B8.3, casy-1, ccb-1, ccb-2, ccm-3, ced-6, che-14, che-3, chmp-7, clec-1, clec-149, clec-150, clec-184,
clec-196, clec-199, clec-202, clec-204, clec-219, clec-224, clec-266, clec-45, clec-47, clec-78, clec-86, clec-87, clec-88, clec-91, cnk-1, cpg-24, cpna-1, csq-1, cutl-20, cutl-24, cutl-26, cutl-29, cyk-1, dct-14, dgn-1,
dgn-2, dgn-3, dlg-1, dsc-4, dsl-1, dsl-2, dsl-3, dsl-5, dsl-6, dsl-7, dyc-1, egg-6, egl-26, egl-36, exl-1, F01D5.6, F10E7.9, F15B9.10, F41H10.4, F52E1.2, flwr-1, frm-2, gck-1, goa-1, gpa-1,
gpa-10, gpa-11, gpa-12, gpa-13, gpa-14, gpa-15, gpa-16, gpa-17, gpa-18, gpa-2, gpa-3, gpa-4, gpa-5, gpa-6, gpa-7, gpa-8, gpb-1, gpb-2, gpc-2, grl-7, hmp-1, hmp-2, hop-1, ifb-1, K07C11.10,
kcc-1, kqt-2, let-413, let-502, let-653, lin-46, lpd-3, mapk-15, mel-26, mig-10, mlt-8, moc-1, molo-1, mrp-5, myrf-1, myrf-2, nekl-3, nkb-2, nkcc-1, nmy-2, noca-1, nop-1, nrfl-1, odr-3, osm-11,
par-3, pat-2, pat-4, pat-6, pde-2, pen-2, pgp-1, pgp-14, plc-3, prmn-1, ptrn-1, R02D5.3, R12C12.5, R12G8.1, rab-11.1, rab-11.2, rab-28, rfip-1, rgs-1, rgs-10, rgs-11, rgs-2, rgs-3, rgs-4, rgs-6,
rgs-7, rgs-8.1, rgs-8.2, rgs-9, rpi-1, sao-1, sec-8, sel-12, sep-1, sgca-1, sgk-1, shl-1, shn-1, shw-1, shw-3, slc-17.1, slc-30A5, snn-1, spe-4, sphk-1, spv-1, srbc-48, srbc-49, srbc-50, srbc-51,
srbc-54, srbc-55, srbc-56, srbc-57, srbc-58, srbc-59, srbc-60, srbc-61, srbc-62, srbc-63, srbc-64, srbc-65, srbc-66, srbc-67, srbc-68, srbc-70, srbc-71, srbc-75, srbc-76, srbc-77, srbc-78, srbc-79, srbc-81, srbc-82, srbc-83,
srbc-84, srtx-1, stg-1, stn-1, syd-1, T02G5.3, T04B8.5, T14B4.3, T27F6.6, tag-180, tbcd-1, tmem-231, toc-1, tram-1, trx-3, tub-1, unc-10, unc-11, unc-122, unc-2, unc-41, unc-44, unc-59, unc-61, unc-97,
vha-16, vha-17, VM106R.1, vps-32.1, vps-33.1, vps-34, wrm-1, wsp-1, Y12A6A.1, Y19D10A.17, Y38H6C.8, Y41D4B.6, Y46G5A.29, Y54E2A.10, zen-4, zfyv-19, zig-10, zig-6, zig-8, ZK563.2
